# MP_ABNORMAL_INTESTINAL_VILLUS_GOBLET_CELL_MORPHOLOGY

Organism: Mus musculus
Source: MSigDB 2026.2.Mm, Mammalian Phenotype Ontology

any structural anomaly of the glandular simple columnar epithelial cell found in the mucosal lining of the villi of the small intestine, whose primary function is to secrete gel-forming mucins, the major components of mucus

Members (5):
Cftr Cldn15 Usp22 Lpo Arhgap17

Exact source: MP:0013794
